# Hematopoietic_cell

Organism: Homo sapiens
Source: Enrichr library Jensen TISSUES
Set type: genes or proteins expressed in a tissue or cell type
Resource: http://tissues.jensenlab.org/

Genes (12):
- ANK1 (ankyrin 1)
- CDK11A (cyclin dependent kinase 11A)
- CDK11B (cyclin dependent kinase 11B)
- ENO2 (enolase 2)
- ETV7 (ETS variant transcription factor 7)
- FOLR3 (folate receptor gamma)
- GNA11 (G protein subunit alpha 11)
- GNAQ (G protein subunit alpha q)
- MS4A3 (membrane spanning 4-domains A3)
- RAB3D (RAB3D, member RAS oncogene family)
- SELL (selectin L)
- STAP1 (signal transducing adaptor family member 1)
